Organism: Homo sapiens
Source: Comparative Toxicogenomics Database

Therapeutic target genes (4):
- ANGPTL4 (angiopoietin like 4): PMID 17130448
- KISS1 (KiSS-1 metastasis suppressor): PMID 21383688
- ING4 (inhibitor of growth family member 4): PMID 27806345
- KLF7 (KLF transcription factor 7): PMID 37734194

Marker or mechanism genes (26):
- ANXA1 (annexin A1): PMID 19381893
- AQP3 (aquaporin 3 (Gill blood group)): PMID 21401805
- BRAF (B-Raf proto-oncogene, serine/threonine kinase): PMID 29426936
- CCNH (cyclin H): PMID 30705370
- CD274 (CD274 molecule): PMID 16530813
- CDKN2A (cyclin dependent kinase inhibitor 2A): PMID 29426936
- CLDN1 (claudin 1): PMID 33665778
- ERBB2 (erb-b2 receptor tyrosine kinase 2): PMID 21532492
- FOXP1 (forkhead box P1): PMID 25485836
- GRIK2 (glutamate ionotropic receptor kainate type subunit 2): PMID 30705370
- KCNJ12 (potassium inwardly rectifying channel subfamily J member 12): PMID 34755307
- LRRC59 (leucine rich repeat containing 59): PMID 30705370
- MACIR (macrophage immunometabolism regulator): PMID 30705370
- MET (MET proto-oncogene, receptor tyrosine kinase): PMID 29426936
- MSLN (mesothelin): PMID 22644300
- MT1A (metallothionein 1A): PMID 17418620
- MTOR (mechanistic target of rapamycin kinase): PMID 30705370
- PIP5K1A (phosphatidylinositol-4-phosphate 5-kinase type 1 alpha): PMID 34755307
- RASSF2 (Ras association domain family member 2): PMID 17013896
- SFN (stratifin): PMID 19381893
- SLC22A10 (solute carrier family 22 member 10 (gene/pseudogene)): PMID 30705370
- SOD2 (superoxide dismutase 2): PMID 10853026, 19381893, 20618948
- STAT3 (signal transducer and activator of transcription 3): PMID 21549414
- TP53BP1 (tumor protein p53 binding protein 1): PMID 30705370
- TRMT11 (tRNA methyltransferase 11): PMID 30705370
- TSHR (thyroid stimulating hormone receptor): PMID 9062474

Disease: Lymphatic Metastasis
Identifier: MESH:D008207
